GO term: negative regulation of mammary gland epithelial cell proliferation
Species: Bos taurus
Database: Gene Ontology annotations
Description: Any process that stops, prevents or reduces the rate or extent of mammary gland epithelial cell proliferation.
Identifier: GO:0033600
Synonyms: down regulation of mammary gland epithelial cell proliferation; down-regulation of mammary gland epithelial cell proliferation; downregulation of mammary gland epithelial cell proliferation
Parent terms: is a regulation of mammary gland epithelial cell proliferation; is a negative regulation of epithelial cell proliferation; is a negative regulation of multicellular organismal process
Regulates: negatively regulates mammary gland epithelial cell proliferation
Aspect: biological process
Evidence codes: IEA electronic annotation

Genes annotated directly (1):
- BRCA2 (BRCA2 DNA repair associated): involved in, IEA
